Transcription factor: ESRRB (estrogen related receptor beta)
Species: Homo sapiens
Database: ChEA3 tissue library, retina
Content: genes co-expressed with the factor in samples of this tissue

Co-expressed genes (300):
C1QL2, USP2, HCN1, SLC6A1, ESPN, TAFA3, TMEM138, SLC32A1, GABRR1, PDE6G, SLC24A1, RTBDN, RDH12, TMEM108, DSCAML1, ABCG4, MAP4K1, SMIM24, RTN4RL1, CPNE6, SGIP1, CIPC, LRTM1, CAMK1D, CABP4,
ARL3, VOPP1, PLCD4, KCNJ10, GRTP1, KCNB1, LGALSL, DRD4, CNGB1, REEP6, PRIMA1, ASB8, RDH8, GNAT1, PACSIN1, RP11-169I9.2, LBHD1, AGT, ADD1, RASGRF1, PLEKHB1, TOB2, SCAMP5, ATP6V0A1, AMIGO1,
GNAZ, MARCHF9, GRM1, UBE2QL1, SYNDIG1L, SLC17A7, PCBP3, TMEM221, MAK, TMCC2, CASZ1, OR13J1, SNCB, OPN1LW, PCSK2, MADD, WIF1, RETREG3, CASQ1, SYNGR1, SLC24A2, TRAC, KCNJ14, OSBP2, BBOF1,
SEPTIN4, PAIP2B, MEF2C, OPN1MW3, AMPH, MAPDA, STAC2, SLC8A3, ZFR2, LRRC24, ZNF467, MYL4, CDC42EP4, RP11-23J9.3, DTNBP1, ARR3, HPCAL4, DHRS11, SPHKAP, NSF, RTP5, AANAT, ALPL, ZNF385A, MEF2D,
RP5-1187M17.10, C2CD2, ANKRD33, GAREM1, TSPAN7, PTPRN, GUCA1C, LRIT2, STXBP1, GPR152, NEURL1, EPHB6, WDTC1, SLC6A9, NR1D1, BRD3OS, LIX1, SNAP91, DRD2, CHRNA2, SMIM45, CEP120, RP11-795F19.5, HIPK1, DRD1,
TULP1, SPINK4, SPEF1, ATXN1, TPBGL, GRK1, ENPP5, PLA2G4C, HLF, KLHL11, STK35, NRTN, ATP8A2, GABRG2, PPP1R3F, RP1L1, LHFPL4, GUCA1A, SLC6A6, PSD, CCDC136, DDC, SAXO5, SLC24A4, IDI2,
ENO2, RAB3A, CDS1, CDR1, RAX2, ROGDI, GRINA, DNAJC6, GSC2, FEV, MCUR1, BICRAL, ATP1A3, DLGAP2, RGS9BP, POU6F1, CPLX3, GNAO1, TRBC2, DNM1, SPPL2C, TTLL5, RCAN2, NTRK2, CFC1,
LAMP5, CAMTA1, LIN7B, ALDOC, SLC39A5, KAT5, ENDOV, CLMB, WNK2, NECAP1, SAMD8, SLC25A4, GRK7, FAIM2, SLC12A5, LRIT1, GPR158, IMPDH1, NAAA, RP11-624J6.2, MAPK4, NGB, CACNB2, SH3GL2, CNRIP1,
PRRT1, AMACR, TMEM59L, FAM222A, NCOA1, GNG13, CX3CL1, MTUS1, PDE6C, FBXO36, CABP1, GNB5, C15orf61, HPCA, PXDNL, KCNIP2, GBA2, EFR3A, OPN1SW, JPH3, TOM1L2, SLC15A3, TCEAL6, RHO, TCERG1L,
TLCD3B, MEGF11, DTX1, VAMP2, GRIK1, NEBL, COX7A1, PLPP7, NRL, LMOD1, CAMK2G, OR1R1, FAM120B, CALY, ELMOD1, SRL, GLB1L2, PCSK1, SHROOM2, PNMA8B, MAP1LC3A, AFF1, CDK5R2, RP11-96L14.7, REEP2,
USH1C, NAT16, KRI1, PRPH2, CYMP, TRAJ35, SNAP25, MT3, HDC, C1QL1, SYN1, MFGE8, FEZF1, GNGT1, RP11-291L22.9, RP11-4K3__A.3, ADRB1, ADIPOR1, PPM1H, NXNL1, AGPAT3, PDE6B, CFAP77, PDE6D, CLCNKA,
PRCD, PER1, RNF157, BBS12, ABHD8, PCSK1N, ACHE, VPS37A, FAM107A, CRHR2, PRR35, TRAJ49, MAPK8IP2, CYTH1, KCND3, SLC38A3, GPR37L1, PPIP5K1, GUCY2D, DIRAS2, COBLL1, TJP2, ZNF483, TUSC2, SMAP2
